Organism: Homo sapiens
Source: miEAA, miRWalk GO mature

microRNAs (11):
- hsa-let-7e-5p
- hsa-miR-106b-5p
- hsa-miR-1303
- hsa-miR-146b-5p
- hsa-miR-148a-3p
- hsa-miR-148b-3p
- hsa-miR-181a-5p
- hsa-miR-26b-5p
- hsa-miR-335-5p
- hsa-miR-7-5p
- hsa-miR-92b-3p

microRNA set: GO0004984 olfactory receptor activity
